Kinase: CDK11A (cyclin dependent kinase 11A)
Organism: Homo sapiens
Source: KEA3, mentha library
Content: binding partners from mentha

Interacting proteins (63):
- PAK1 (p21 (RAC1) activated kinase 1)
- MCM4 (minichromosome maintenance complex component 4)
- CTR9 (CTR9 component of Paf1/RNA polymerase II complex)
- CCT2 (chaperonin containing TCP1 subunit 2)
- EPS15L1 (epidermal growth factor receptor pathway substrate 15 like 1)
- ZNF267 (zinc finger protein 267)
- CDK11B (cyclin dependent kinase 11B)
- CCT4 (chaperonin containing TCP1 subunit 4)
- PIN1 (peptidylprolyl cis/trans isomerase, NIMA-interacting 1)
- PRPF40A (pre-mRNA processing factor 40A)
- CCNL2 (cyclin L2)
- RBM25 (RNA binding motif protein 25)
- FKBP5 (FKBP prolyl isomerase 5)
- CCT6B (chaperonin containing TCP1 subunit 6B)
- HSP90AB1 (heat shock protein 90 alpha family class B member 1)
- SRSF7 (serine and arginine rich splicing factor 7)
- AP4M1 (adaptor related protein complex 4 subunit mu 1)
- EIF3F (eukaryotic translation initiation factor 3 subunit F)
- CDC37 (cell division cycle 37, HSP90 cochaperone)
- FOXK2 (forkhead box K2)
- DDB2 (damage specific DNA binding protein 2)
- AP3B1 (adaptor related protein complex 3 subunit beta 1)
- CHEK2 (checkpoint kinase 2)
- NUCLEOLIN (nucleolin multifunctional protein)
- USP15 (ubiquitin specific peptidase 15)
- CDKN2A (cyclin dependent kinase inhibitor 2A)
- SPRR3 (small proline rich protein 3)
- CSNK2B (casein kinase 2 beta)
- MCM2 (minichromosome maintenance complex component 2)
- KPNA2 (karyopherin subunit alpha 2)
- LEO1 (LEO1 component of Paf1/RNA polymerase II complex)
- NOP58 (NOP58 ribonucleoprotein)
- WDR47 (WD repeat domain 47)
- B4GALT1 (beta-1,4-galactosyltransferase 1)
- KPNB1 (karyopherin subunit beta 1)
- CSNK2A1 (casein kinase 2 alpha 1)
- SAP30BP (SAP30 binding protein)
- GADD45A (growth arrest and DNA damage inducible alpha)
- CCT6A (chaperonin containing TCP1 subunit 6A)
- MCM6 (minichromosome maintenance complex component 6)
- ZNF460 (zinc finger protein 460)
- CRNN (cornulin)
- SPAG9 (sperm associated antigen 9)
- ZFP14 (ZFP14 zinc finger protein)
- ZNF33A (zinc finger protein 33A)
- SOX2 (SRY-box transcription factor 2)
- HSP90AA1 (heat shock protein 90 alpha family class A member 1)
- ZG16B (zymogen granule protein 16B)
- DPF2 (double PHD fingers 2)
- IVNS1ABP (influenza virus NS1A binding protein)
- ZNF875 (zinc finger protein 875)
- RNPS1 (RNA binding protein with serine rich domain 1)
- CCNL1 (cyclin L1)
- CSNK2A2 (casein kinase 2 alpha 2)
- CDK11A (cyclin dependent kinase 11A)
- SUPT16H (SPT16 homolog, facilitates chromatin remodeling subunit)
- SMAD3 (SMAD family member 3)
- A2M (alpha-2-macroglobulin)
- SKIC2 (SKI2 subunit of superkiller complex)
- JUN (Jun proto-oncogene, AP-1 transcription factor subunit)
- PDHA1 (pyruvate dehydrogenase E1 subunit alpha 1)
- PSMD1 (proteasome 26S subunit, non-ATPase 1)
- ZNF510 (zinc finger protein 510)
